Disease: LEUKOENCEPHALOPATHY, BRAIN CALCIFICATIONS, AND CYSTS
Species: Homo sapiens
Database: DisGeNET, all sources
UMLS: C3281200
Class: Disease or Syndrome

Score 0.3 or more (1):
SNORD118

Score 0.1 to 0.3 (1):
TMEM107

Score below 0.1, mostly text-mined (31):
TP53, ALK, CD44, KRAS, VEGFA, ACTB, SCARB1, FGFR1, FOXO3, HIF1A, HOXD9, KRT19, DDR2, SERPINF1, TGFB1, TGFBR2, THY1, UGT1A, SLC34A2, IL37, EML4, CD274, UGT1A10, MEG3, GKN1,
AZIN2, PROM2, GADL1, MIR205, SNORA41, MIR650
